Organism: Homo sapiens
Source: miEAA, miRTarBase mature

microRNAs (31):
hsa-miR-3613-3p, hsa-miR-1287-5p, hsa-miR-4529-5p, hsa-miR-15a-3p, hsa-miR-526b-5p, hsa-miR-4298, hsa-miR-1236-3p, hsa-miR-876-5p, hsa-miR-431-5p, hsa-miR-7158-3p, hsa-miR-670-3p, hsa-miR-3671, hsa-miR-335-5p, hsa-miR-4635, hsa-miR-877-3p, hsa-miR-1290, hsa-miR-6839-5p, hsa-miR-3913-5p, hsa-miR-372-5p, hsa-miR-578, hsa-miR-15b-5p, hsa-miR-3135b, hsa-miR-1302, hsa-miR-1295b-3p, hsa-miR-378j,
hsa-miR-6865-3p, hsa-miR-203b-3p, hsa-miR-4717-5p, hsa-miR-3167, hsa-miR-5704, hsa-miR-3122

microRNA set: CLCN6
